negative regulation of cytokine production
Mus musculus, Gene Ontology annotations

Any process that stops, prevents, or reduces the rate of production of a cytokine.

Identifier: GO:0001818
Synonyms: down regulation of cytokine biosynthetic process; down regulation of cytokine production; down-regulation of cytokine biosynthetic process; down-regulation of cytokine production; downregulation of cytokine biosynthetic process; downregulation of cytokine production
Parent terms: is a regulation of cytokine production; is a negative regulation of gene expression; is a negative regulation of multicellular organismal process
Regulates: negatively regulates cytokine production
Child terms with annotated genes: negative regulation of cytokine production involved in immune response (23); negative regulation of type I interferon production (49); negative regulation of chemokine production (30); negative regulation of connective tissue growth factor production (1); negative regulation of granulocyte macrophage colony-stimulating factor production (1); negative regulation of hepatocyte growth factor production (1); negative regulation of type II interferon production (41); negative regulation of interleukin-1 production (46); negative regulation of interleukin-10 production (22); negative regulation of interleukin-12 production (20); negative regulation of interleukin-13 production (5); negative regulation of interleukin-17 production (19); negative regulation of interleukin-18 production (2); negative regulation of interleukin-2 production (26); negative regulation of interleukin-23 production (2); negative regulation of interleukin-3 production (1); negative regulation of interleukin-4 production (8); negative regulation of interleukin-5 production (5); negative regulation of interleukin-6 production (54); negative regulation of interleukin-8 production (17); negative regulation of type III interferon production (1); negative regulation of transforming growth factor beta production (12); negative regulation of fibroblast growth factor production (5); negative regulation of cytokine production involved in inflammatory response (38); negative regulation of macrophage colony-stimulating factor production (1); negative regulation of tumor necrosis factor superfamily cytokine production (74); negative regulation of vascular endothelial growth factor production (3); negative regulation of endothelin production (2)
Aspect: biological process
Evidence codes: IDA direct assay; IEA electronic annotation; IGI genetic interaction; IMP mutant phenotype; IPI physical interaction; ISO sequence orthology; ISS sequence or structural similarity

Genes annotated directly (29):
- Clec4a2 (C-type lectin domain family 4, member a2): involved in, ISS; ISO
- Ppp1r11 (protein phosphatase 1, regulatory inhibitor subunit 11): involved in, IMP PMID:27805901
- Axl (AXL receptor tyrosine kinase): acts upstream of or within, IGI with Mertk PMID:23878224 | involved in, IEA
- Gbp7 (guanylate binding protein 7): involved in, ISS
- Ceacam1 (CEA cell adhesion molecule 1): acts upstream of or within, IMP (occurs in T cell) PMID:17081782
- Btk (Bruton agammaglobulinemia tyrosine kinase): involved in, IMP PMID:23544144
- Atp2b1 (ATPase, Ca++ transporting, plasma membrane 1): involved in, IMP PMID:28827723
- Epha2 (Eph receptor A2): acts upstream of or within, IMP PMID:19443703
- Nfkb1 (nuclear factor of kappa light polypeptide gene enhancer in B cells 1, p105): involved in, IMP PMID:18566389
- Pparg (peroxisome proliferator activated receptor gamma): involved in, IMP (has input Csf1) PMID:18566389
- N4bp1 (NEDD4 binding protein 1): involved in, IMP PMID:32971525
- Rnf128 (ring finger protein 128): acts upstream of or within, IDA PMID:12705856
- Ndrg2 (N-myc downstream regulated gene 2): acts upstream of or within, IMP PMID:19815093
- Lgr4 (leucine-rich repeat-containing G protein-coupled receptor 4): involved in, IMP PMID:23589304
- Mertk (MER proto-oncogene tyrosine kinase): acts upstream of or within, IGI with Axl PMID:23878224
- Il10 (interleukin 10): involved in, ISO; IEA
- Nptn (neuroplastin): involved in, IMP PMID:28827723
- Srgn (serglycin): involved in, IMP PMID:16807245
- Slc11a1 (solute carrier family 11 (proton-coupled divalent metal ion transporters), member 1): acts upstream of or within, IMP PMID:16470178
- Foxp3 (forkhead box P3): involved in, ISS; IEA; ISO
- Tnfsf4 (tumor necrosis factor (ligand) superfamily, member 4): acts upstream of or within, IPI with Tnfrsf4 PMID:14635034
- Ffar4 (free fatty acid receptor 4): acts upstream of or within, IMP (has input Il17a) PMID:26828067; IMP (has input Il22) PMID:26828067 | involved in, IDA PMID:20813258
- Rgcc (regulator of cell cycle): acts upstream of, ISO
- Btn2a2 (butyrophilin, subfamily 2, member A2): involved in, IDA PMID:20208008
- Ptger4 (prostaglandin E receptor 4 (subtype EP4)): involved in, IMP PMID:11602631; IEA
- Lrrc32 (leucine rich repeat containing 32): acts upstream of or within, IDA PMID:18628982
- Tia1 (cytotoxic granule-associated RNA binding protein 1): acts upstream of or within, IMP PMID:10921895
- Syt11 (synaptotagmin XI): involved in, IDA PMID:28686317
- Tnfrsf4 (tumor necrosis factor receptor superfamily, member 4): acts upstream of or within, IPI with Tnfsf4 PMID:14635034

Genes annotated directly: involved in, IEA; ISO (5):
- Casp3 (caspase 3)
- Cidea (cell death-inducing DNA fragmentation factor, alpha subunit-like effector A)
- Gpnmb (glycoprotein (transmembrane) nmb)
- Nlrp12 (NLR family, pyrin domain containing 12)
- Twsg1 (twisted gastrulation BMP signaling modulator 1)

Genes annotated directly: involved in, IEA (4):
Bcl3 Otud5 Slamf1 Tyrobp

Genes annotated directly: involved in, ISO (5):
- Clec4a1 (C-type lectin domain family 4, member a1)
- Clec4a3 (C-type lectin domain family 4, member a3)
- Clec4a4 (C-type lectin domain family 4, member a4)
- Cryba1 (crystallin, beta A1)
- Hdac9 (histone deacetylase 9)

Further genes annotated to more specific terms (295):
Abcd1, Abcd2, Acod1, Acp5, Adcy7, Adipoq, Ager, Akap8, Angpt1, Anxa1, Anxa4, Apoa1, Apoa2, Apod, Appl2, Aqp4, Arg1, Arg2, Arrb1, Arrb2, Atg12, Atg5, Atg9a, Banf1, Bank1,
Bcl6, Bpi, Bst2, C1qbp, C1qtnf3, C5ar2, Cactin, Ccl7, Ccr1, Ccr1l1, Ccr7, Cd200, Cd200r1, Cd24a, Cd274, Cd276, Cd2ap, Cd34, Cd59a, Cd83, Cd84, Cd96, Chid1, Chrna7, Cmklr1,
Cptp, Crebbp, Csk, Ctps1, Cuedc2, Cul3, Cx3cl1, Cx3cr1, Ddit3, Ddx56, Dhx58, Dicer1, Dll1, Elane, Elf4, Ephb2, Epx, Erbin, Errfi1, Extl3, Ezh2, Ezr, F2, F2rl1, Fbln1,
Fcgr2b, Ffar1, Fgfr1, Fgfr4, Flt1, Flt3, Fn1, Foxj1, Furin, Fxr1, Gas6, Gata3, Gata6, Gba1, Gbp4, Gdnf, Ghrl, Ghsr, Gimap3, Gimap5, Git1, Gltpd2, Gpatch3, Gpr174, Gpr18,
Gstp1, Gstp2, Gstp3, Havcr2, Hdac3, Hdac7, Hfe, Hgf, Hmgb1, Hmox1, Homer2, Homer3, Hsf1, Ido1, Ifnb1, Ifng, Ift54, Igf1, Igtp, Ikbkb, Il12a, Il12b, Il13, Il1r2, Il1rl1,
Il20rb, Il23a, Il23r, Il27ra, Il33, Il36rn, Il4, Il6, Ilrun, Inhbb, Inpp5d, Irak3, Irf2, Irgm1, Irgm2, Jak2, Jak3, Kat5, Kat8, Klf15, Klf2, Klf4, Klhl22, Lag3, Laptm4b,
Laptm5, Lbp, Lef1, Lgals9, Lilra5, Ltf, Macir, Map2k5, Map3k7, Mapkbp1, Mc1r, Mefv, Met, Mir301, Mir98, Morc3, Mphosph8, Muc16, Mul1, Nav3, Nckap1l, Ndfip1, Nfkbia, Nfkbil1, Nlrc3,
Nlrp3, Nlrp6, Nlrx1, Nmb, Nmbr, Nmi, Nod2, Nploc4, Nr1h4, Nutf2, Oas1a, Oas1c, Oas1d, Oas1e, Oas1f, Oas1h, Oas3, Otud7b, Parp1, Pdcd1lg2, Pdcd4, Peli3, Pglyrp1, Pglyrp2, Pglyrp3,
Pglyrp4, Pibf1, Pla2g10, Pml, Pomc, Ppara, Pphln1, Ppm1b, Prg2, Prg4, Prkca, Prnp, Ptger2, Ptger3, Ptpn11, Ptpn22, Ptpn6, Ptprc, Ptprs, Pycard, Qki, Rabgef1, Rac1, Rad21, Rara,
Rbx1, Rel, Rela, Relb, Rnf125, Sars1, Scgb1a1, Selenos, Serpinb1a, Serpinb1b, Serpinb1c, Serpinb3a, Serpinb3b, Serpinb3c, Serpinb3d, Sftpd, Sh2d1b1, Sigirr, Siglec1, Siglech, Sirpa, Sirt1, Slc2a10, Slc37a4, Smad7,
Socs5, Spag11a, Spink7, Ssc5d, Stat3, Suz12, Tasor2, Tbx21, Tgfb1, Tgfb2, Tgfb3, Thbs1, Ticam2, Tigit, Tlr2, Tlr4, Tlr6, Tlr8, Tnf, Tnfaip3, Tnfrsf1a, Tnfrsf21, Tnfrsf9, Traip, Trem2,
Trib2, Trim27, Trim30a, Tsku, Tspo, Tusc2, Twist1, Twist2, Ubr5, Ufd1, Vsig4, Vsir, Wnt11, Xaf1, Xcl1, Yy1, Zc3h12a, Zfp36, Zfp683, Zfpm1
